Disease: 22q11 Deletion Syndrome
Species: Homo sapiens
Database: DisGeNET, all sources
UMLS: C2936346
Class: Disease or Syndrome

Score 0.3 or more (10):
TBX1, COMT, HIRA, UFD1, FGF8, GP1BB, ARVCF, RREB1, SEC24C, JMJD1C

Score below 0.1, mostly text-mined (21):
DGCR, PRODH, ARSD, ATP2A2, CECR, CRKL, GABBR1, HTC2, SNAI1, CLDN5, CXCR4, CHRD, HAND2, TXNRD2, HIC2, ZDHHC8, DGCR8, SLC2A14, NANOGP1, MIR185, SEPT5-GP1BB
